Organism: Schizosaccharomyces pombe
Source: Gene Ontology annotations
Aspect: biological process
Evidence codes: IBA biological aspect of ancestor; IC inferred by curator; IDA direct assay; IEA electronic annotation; IMP mutant phenotype; ISM sequence model; ISO sequence orthology; ISS sequence or structural similarity; TAS traceable author statement

Genes annotated directly (12):
- pof10 (F-box/WD repeat protein Pof10): involved in, ISS PMID:15147268
- rbx1 (SCF ubiquitin ligase complex subunit Rbx1): involved in, IDA PMID:25165823
- fbh1 (DNA helicase I, ubiquitin ligase F-box adaptor Fbh1): involved in, IDA PMID:25165823
- pof3 (F-box protein Pof3): involved in, IMP PMID:20230746
- ubc4 (ubiquitin-conjugating enzyme Ubc4): involved in, IDA PMID:25165823
- skp1 (SCF ubiquitin ligase complex subunit Skp1): involved in, IMP PMID:20230746; IMP (has input cdc20) PMID:23349636; IDA PMID:25165823; IBA
- pop1 (cullin 1 adaptor protein Pop1): involved in, ISO
- pof11 (F-box/WD repeat protein Pof11): involved in, ISM
- pof1 (F-box/WD repeat-containing protein Pof1): involved in, IC; IEA
- pof9 (F-box protein Pof9): involved in, TAS PMID:15147268
- cul1 (cullin 1): involved in, IDA PMID:25165823; IBA; IEA
- pop2 (F-box/WD repeat protein Pop2): involved in, ISO

Genes annotated directly: involved in, IBA (4):
- pof2 (F-box protein Pof2)
- pof5 (F-box protein Pof5)
- pof7 (F-box protein Pof7)
- rhp7 (DNA repair protein)

GO term: SCF-dependent proteasomal ubiquitin-dependent protein catabolic process
The chemical reactions and pathways resulting in the breakdown of a protein or peptide by hydrolysis of its peptide bonds, initiated by the covalent attachment of ubiquitin, with ubiquitin-protein ligation catalyzed by an SCF (Skp1/Cul1/F-box protein) complex, and mediated by the proteasome.
Identifier: GO:0031146
Synonyms: SCF-dependent proteasomal ubiquitin-dependent protein breakdown; SCF-dependent proteasomal ubiquitin-dependent protein catabolism; SCF-dependent proteasomal ubiquitin-dependent protein degradation
Parent terms: is a proteasome-mediated ubiquitin-dependent protein catabolic process
